Gene set: Cell engulfment WP2226
Species: Caenorhabditis elegans
Database: WormEnrichr library WikiPathways 2018
Set type: genes taking part in a curated pathway

Genes (11):
ced-1, ced-10, ced-2, ced-3, ced-4, ced-5, ced-6, ced-7, ced-9, egl-1, psr-1
